Organism: Canis lupus familiaris
Source: Gene Ontology annotations
Aspect: biological process
Evidence codes: IEA electronic annotation

Genes annotated directly (1):
- NRP2 (neuropilin 2): involved in, IEA

GO term: vestibulocochlear nerve structural organization
The process that contributes to the act of creating the structural organization of the vestibulocochlear nerve. This process pertains to the physical shaping of a rudimentary structure. This sensory nerve innervates the membranous labyrinth of the inner ear. The vestibular branch innervates the vestibular apparatus that senses head position changes relative to gravity. The auditory branch innervates the cochlear duct, which is connected to the three bony ossicles which transduce sound waves into fluid movement in the cochlea.
Identifier: GO:0021649
Synonyms: vestibulocochlear nerve structural organisation
Parent terms: is a cranial nerve structural organization; part of vestibulocochlear nerve morphogenesis
